Organism: Homo sapiens
Source: Human Reference Atlas ASCT+B tables
Organ: kidney
References: PMID:31249312, PMCID:PMC6597610; https://doi.org/10.1038/s41467-019-10861-2; https://doi.org/10.1038/s41586-020-2941-1

Gene markers (6):
TAGLN COL16A1 SULF1 COL1A1 ACTA2 COL5A1

Protein markers (2):
- SMN1 (survival of motor neuron 1, telomeric)
- COL4A1 (collagen type IV alpha 1 chain)

Cell type: Myofibroblast, kidney
Located in: Interstitium
